# cellular response to arsenite(3-)

Organism: Sus scrofa
Source: Gene Ontology annotations
Aspect: biological process
Evidence codes: IEA electronic annotation

Any process that results in a change in state or activity of a cell (in terms of movement, secretion, enzyme production, gene expression, etc.) as a result of an arsenite(3-) stimulus.

Genes annotated directly (1):
- SLC38A2 (solute carrier family 38 member 2): involved in, IEA

Identifier: GO:1903841
Parent terms: is a cellular response to arsenic-containing substance; is a cellular response to oxygen-containing compound; is a response to arsenite(3-)
